# GOBP_CARDIAC_MUSCLE_CELL_PROLIFERATION

Organism: Homo sapiens
Source: MSigDB 2026.2.Hs, GO biological process

cardiac muscle cell proliferation

Members (44):
ABL1, BMP10, BMPR1A, CCNB1, CDK1, DIPK2A, ERBB4, FES, FGF2, FGFR2, GLI1, KCNK2, KRAS, MEF2C, MIR1-1, MIR199A1, MIR199B, MIR19B1, MIR200B, MIR204, MIR222, MIR509-1, MIR548C, MIR590, MIR873,
NDRG4, NOG, NOTCH1, NRG1, PIM1, RBP4, RBPJ, RUNX1, SKI, TBX2, TBX20, TBX5, TGFB2, TGFBR1, TGFBR3, TP73, VGLL4, YAP1, ZFPM2

Exact source: GO:0060038
